Organism: Drosophila melanogaster
Source: TFLink, small-scale evidence

Targets (1):
- tud (tudor): DNase I footprinting,inferred by curator [ORegAnno,REDfly]; PMID 20965965, 10797011, 26578589

Transcription factor: Trf (TBP-related factor)
